Organism: Homo sapiens
Source: Harmonizome dataset GeneRIF Biological Term Annotations
Set type: biological term
Association: gene-biological term associations from literature-supported statements describing functions of genes
Measurement: association by literature curation

Genes (141):
- AGR2 (anterior gradient 2, protein disulphide isomerase family member)
- AKT1 (AKT serine/threonine kinase 1)
- APC (APC regulator of Wnt signaling pathway)
- AQP3 (aquaporin 3 (Gill blood group))
- ARRB1 (arrestin beta 1)
- ATOH1 (atonal bHLH transcription factor 1)
- BAX (BCL2 associated X, apoptosis regulator)
- BCL2 (BCL2 apoptosis regulator)
- BIRC5 (baculoviral IAP repeat containing 5)
- BNIP3 (BCL2 interacting protein 3)
- BRAF (B-Raf proto-oncogene, serine/threonine kinase)
- CA9 (carbonic anhydrase 9)
- CALR (calreticulin)
- CD24 (CD24 molecule)
- CD44 (CD44 molecule (IN blood group))
- CD74 (CD74 molecule)
- CD99 (CD99 molecule (Xg blood group))
- CDH1 (cadherin 1)
- CDH17 (cadherin 17)
- CDKN1A (cyclin dependent kinase inhibitor 1A)
- CDKN2A (cyclin dependent kinase inhibitor 2A)
- CDX2 (caudal type homeobox 2)
- CEACAM6 (CEA cell adhesion molecule 6)
- CHEK2 (checkpoint kinase 2)
- CHST2 (carbohydrate sulfotransferase 2)
- CHST4 (carbohydrate sulfotransferase 4)
- CLDN18 (claudin 18)
- CLDN4 (claudin 4)
- CRIPTO (cripto, EGF-CFC family member)
- CST3 (cystatin C)
- CTNNB1 (catenin beta 1)
- CTSB (cathepsin B)
- CTSL (cathepsin L)
- DEAF1 (DEAF1 transcription factor)
- DIABLO (diablo IAP-binding mitochondrial protein)
- DMBT1 (deleted in malignant brain tumors 1)
- DMKN (dermokine)
- DPEP1 (dipeptidase 1)
- EGFR (epidermal growth factor receptor)
- ENG (endoglin)
- EPCAM (epithelial cell adhesion molecule)
- ERBB2 (erb-b2 receptor tyrosine kinase 2)
- ERG (ETS transcription factor ERG)
- EXTL3 (exostosin like glycosyltransferase 3)
- EZH2 (enhancer of zeste 2 polycomb repressive complex 2 subunit)
- EZR (ezrin)
- FH (fumarate hydratase)
- FOXL2 (forkhead box L2)
- FOXP1 (forkhead box P1)
- FSHR (follicle stimulating hormone receptor)
- GDF15 (growth differentiation factor 15)
- GLI1 (GLI family zinc finger 1)
- GNAS (GNAS complex locus)
- GUCY2C (guanylate cyclase 2C)
- HIF1A (hypoxia inducible factor 1 subunit alpha)
- HNF1B (HNF1 homeobox B)
- HNF4A (hepatocyte nuclear factor 4 alpha)
- HRAS (HRas proto-oncogene, GTPase)
- HSPG2 (heparan sulfate proteoglycan 2)
- IGF1 (insulin like growth factor 1)
- IGF1R (insulin like growth factor 1 receptor)
- IGF2BP3 (insulin like growth factor 2 mRNA binding protein 3)
- IL1B (interleukin 1 beta)
- IL1R1 (interleukin 1 receptor type 1)
- KIT (KIT proto-oncogene, receptor tyrosine kinase)
- KRAS (KRas proto-oncogene, GTPase)
- KRT13 (keratin 13)
- KRT19 (keratin 19)
- KRT20 (keratin 20)
- KRT7 (keratin 7)
- LAMC2 (laminin subunit gamma 2)
- LGALS3 (galectin 3)
- LGALS3BP (galectin 3 binding protein)
- LOC645468
- MGAT5 (alpha-1,6-mannosylglycoprotein 6-beta-N-acetylglucosaminyltransferase)
- MIR155 (microRNA 155)
- MIR196A1 (microRNA 196a-1)
- MIR196A2 (microRNA 196a-2)
- MIR21 (microRNA 21)
- MLH1 (mutL homolog 1)
- MME (membrane metalloendopeptidase)
- MMP14 (matrix metallopeptidase 14)
- MMP2 (matrix metallopeptidase 2)
- MMP7 (matrix metallopeptidase 7)
- MMP9 (matrix metallopeptidase 9)
- MSH2 (mutS homolog 2)
- MSLN (mesothelin)
- MSX2 (msh homeobox 2)
- MUC1 (mucin 1, cell surface associated)
- MUC16 (mucin 16, cell surface associated)
- MUC2 (mucin 2, oligomeric mucus/gel-forming)
- MUC3A (mucin 3A, cell surface associated)
- MUC4 (mucin 4, cell surface associated)
- MUC5AC (mucin 5AC, oligomeric mucus/gel-forming)
- MUC5B (mucin 5B, oligomeric mucus/gel-forming)
- MYC (MYC proto-oncogene, bHLH transcription factor)
- NAPSA (napsin A aspartic peptidase)
- NFKB1 (nuclear factor kappa B subunit 1)
- NKX2-1 (NK2 homeobox 1)
- NRG1 (neuregulin 1)
- NUMA1 (nuclear mitotic apparatus protein 1)
- OCIAD1 (OCIA domain containing 1)
- OCIAD2 (OCIA domain containing 2)
- OVGP1 (oviductal glycoprotein 1)
- PDCD4 (programmed cell death 4)
- PECAM1 (platelet and endothelial cell adhesion molecule 1)
- PIK3CA (phosphatidylinositol-4,5-bisphosphate 3-kinase catalytic subunit alpha)
- PNLIP (pancreatic lipase)
- REG4 (regenerating family member 4)
- RNF43 (ring finger protein 43)
- S100A1 (S100 calcium binding protein A1)
- S100P (S100 calcium binding protein P)
- SDC1 (syndecan 1)
- SEPTIN9 (septin 9)
- SERPINB5 (serpin family B member 5)
- SFRP2 (secreted frizzled related protein 2)
- SHH (sonic hedgehog signaling molecule)
- SMAD4 (SMAD family member 4)
- SOX2 (SRY-box transcription factor 2)
- SOX9 (SRY-box transcription factor 9)
- SRC (SRC proto-oncogene, non-receptor tyrosine kinase)
- STAT5B (signal transducer and activator of transcription 5B)
- STK11 (serine/threonine kinase 11)
- TFF1 (trefoil factor 1)
- TFF3 (trefoil factor 3)
- TGFA (transforming growth factor alpha)
- TGFBR2 (transforming growth factor beta receptor 2)
- TGM2 (transglutaminase 2)
- TIMP1 (TIMP metallopeptidase inhibitor 1)
- TIMP2 (TIMP metallopeptidase inhibitor 2)
- TLR9 (toll like receptor 9)
- TMPRSS2 (transmembrane serine protease 2)
- TOP1 (DNA topoisomerase I)
- TP53 (tumor protein p53)
- TRAK1 (trafficking kinesin protein 1)
- TSPAN1 (tetraspanin 1)
- TXN (thioredoxin)
- VEGFA (vascular endothelial growth factor A)
- WNT1 (Wnt family member 1)
- WRN (WRN RecQ like helicase)
- WT1 (WT1 transcription factor)

Set: mucinous
